# GOBP_CD4_POSITIVE_ALPHA_BETA_T_CELL_DIFFERENTIATION

Organism: Mus musculus
Source: MSigDB 2026.2.Mm, GO biological process

CD4-positive, alpha-beta T cell differentiation

Members (118):
- Il4ra (interleukin 4 receptor, alpha)
- Icos (inducible T cell co-stimulator)
- Pax1 (paired box 1)
- Pik3r1 (phosphoinositide-3-kinase regulatory subunit 1)
- Rorc (RAR-related orphan receptor gamma)
- Armc5 (armadillo repeat containing 5)
- Stat3 (signal transducer and activator of transcription 3)
- Slamf6 (SLAM family member 6)
- Nlrp3 (NLR family, pyrin domain containing 3)
- Il10 (interleukin 10)
- Zfp35 (zinc finger protein 35)
- Tox (thymocyte selection-associated high mobility group box)
- Kcnk18 (potassium channel, subfamily K, member 18)
- Il27 (interleukin 27)
- Il6ra (interleukin 6 receptor, alpha)
- Kmt2a (lysine (K)-specific methyltransferase 2A)
- Ifitm3 (interferon induced transmembrane protein 3)
- Il6 (interleukin 6)
- Relb (Relb proto-oncogene, NFKB subunit)
- Ctsl (cathepsin L)
- Ptger4 (prostaglandin E receptor 4 (subtype EP4))
- Rsad2 (radical S-adenosyl methionine domain containing 2)
- Ap3b1 (adaptor-related protein complex 3, beta 1 subunit)
- Brd2 (bromodomain containing 2)
- Prkcz (protein kinase C, zeta)
- Tgfb1 (transforming growth factor, beta 1)
- Brd4 (bromodomain containing 4)
- Opa1 (OPA1, mitochondrial dynamin like GTPase)
- Smad7 (SMAD family member 7)
- Lef1 (lymphoid enhancer binding factor 1)
- Runx3 (runt related transcription factor 3)
- Braf (B-Raf proto-oncogene, serine/threonine kinase)
- Irf4 (interferon regulatory factor 4)
- Shb (src homology 2 domain-containing transforming protein B)
- Nkx2-3 (NK2 homeobox 3)
- Cracr2a (calcium release activated channel regulator 2A)
- Gpr183 (G protein-coupled receptor 183)
- Batf (basic leucine zipper transcription factor, ATF-like)
- Socs1 (suppressor of cytokine signaling 1)
- Rc3h2 (ring finger and CCCH-type zinc finger domains 2)
- Ep300 (E1A binding protein p300)
- Il12a (interleukin 12a)
- Cbfb (core binding factor beta)
- Pf4 (platelet factor 4)
- Anxa1 (annexin A1)
- Pdp2 (pyruvate dehydrogenase phosphatase catalytic subunit 2)
- Il12rb1 (interleukin 12 receptor, beta 1)
- Runx1 (runt related transcription factor 1)
- Zc3h12a (zinc finger CCCH type containing 12A)
- Men1 (multiple endocrine neoplasia 1)
- Stat5a (signal transducer and activator of transcription 5A)
- Icosl (icos ligand)
- Irf1 (interferon regulatory factor 1)
- Gimap5 (GTPase, IMAP family member 5)
- Rc3h1 (RING CCCH (C3H) domains 1)
- Sash3 (SAM and SH3 domain containing 3)
- Otud5 (OTU domain containing 5)
- Ccl19 (C-C motif chemokine ligand 19)
- Gimap3 (GTPase, IMAP family member 3)
- Foxp1 (forkhead box P1)
- Mtor (mechanistic target of rapamycin kinase)
- Rora (RAR-related orphan receptor alpha)
- Jak2 (Janus kinase 2)
- Fut7 (fucosyltransferase 7)
- Klhl25 (kelch-like 25)
- Stat6 (signal transducer and activator of transcription 6)
- Tmem98 (transmembrane protein 98)
- Lgals1 (lectin, galactose binding, soluble 1)
- Il12rb2 (interleukin 12 receptor, beta 2)
- Hlx (H2.0-like homeobox)
- Ccr2 (C-C motif chemokine receptor 2)
- Il4 (interleukin 4)
- Sema4a (sema domain, immunoglobulin domain (Ig), transmembrane domain (TM) and short cytoplasmic domain, (semaphorin) 4A)
- Tbx21 (T-box 21)
- Ncor1 (nuclear receptor co-repressor 1)
- Loxl3 (lysyl oxidase-like 3)
- Nfkbid (nuclear factor of kappa light polypeptide gene enhancer in B cells inhibitor, delta)
- Mir326 (microRNA 326)
- Il2 (interleukin 2)
- Pla2g2d (phospholipase A2, group IID)
- Ly9 (lymphocyte antigen 9)
- Il18 (interleukin 18)
- Gata3 (GATA binding protein 3)
- Cd69 (CD69 antigen)
- Mir301 (microRNA 301)
- Zbtb7b (zinc finger and BTB domain containing 7B)
- Gadd45g (growth arrest and DNA-damage-inducible 45 gamma)
- Sh3rf1 (SH3 domain containing ring finger 1)
- Tbk1 (TANK-binding kinase 1)
- Il2rg (interleukin 2 receptor, gamma chain)
- Rara (retinoic acid receptor, alpha)
- Cd83 (CD83 antigen)
- Entpd7 (ectonucleoside triphosphate diphosphohydrolase 7)
- Stat4 (signal transducer and activator of transcription 4)
- Ifitm2 (interferon induced transmembrane protein 2)
- Ascl2 (achaete-scute family bHLH transcription factor 2)
- Hmgb1 (high mobility group box 1)
- Spn (sialophorin)
- Atp7a (ATPase, copper transporting, alpha polypeptide)
- Bcl6 (B cell leukemia/lymphoma 6)
- Nckap1l (NCK associated protein 1 like)
- Il18r1 (interleukin 18 receptor 1)
- Malt1 (MALT1 paracaspase)
- Il12b (interleukin 12b)
- Ccr7 (C-C motif chemokine receptor 7)
- Socs5 (suppressor of cytokine signaling 5)
- Il23a (interleukin 23, alpha subunit p19)
- Foxp3 (forkhead box P3)
- Nfkbiz (nuclear factor of kappa light polypeptide gene enhancer in B cells inhibitor, zeta)
- Gpr65 (G-protein coupled receptor 65)
- Satb1 (special AT-rich sequence binding protein 1)
- Il21 (interleukin 21)
- Myb (Myb proto-oncogene, transcription factor)
- Tnfsf18 (tumor necrosis factor (ligand) superfamily, member 18)
- Tnfsf4 (tumor necrosis factor (ligand) superfamily, member 4)
- Bcl3 (B cell leukemia/lymphoma 3)
- Ripk2 (receptor (TNFRSF)-interacting serine-threonine kinase 2)
- Jak3 (Janus kinase 3)

Exact source: GO:0043367
